Set: MP_SYNDACTYLY
Species: Mus musculus
Database: MSigDB 2026.2.Mm, Mammalian Phenotype Ontology
Description: any degree of webbing or fusion of the digits, may involve only soft tissues or also can include bone
Exact source: MP:0000564

Members (96):
Adamts20, Adamts5, Apaf1, Arl16, Asph, B3glct, Bhlha9, Bmpr1b, Chuk, Cibar1, Col1a1, Cpap, Crim1, Cyp51, Dad1, Dhcr7, Dkk1, Dlx5, Dlx6, Dync2h1, En1, Fanci, Fbn2, Fgf8, Fgfr1,
Fgfr2, Fmn1, Fras1, Frem1, Frem2, Fstl1, Fuz, Gas1, Gdf5, Gja1, Gli3, Grem1, Grhl2, Grip1, Haao, Hhat, Hoxa13, Hoxd13, Ift122, Irf6, Isyna1, Jag2, Kif7, Kynu, Lama5,
Lbr, Lmbr1, Lrp4, Lrp6, Mbd4, Myo10, Nos3, Nubp1, Pax1, Pax9, Pcdh18, Pcgf3, Pcnt, Pcsk5, Phgdh, Pitx1, Porcn, Ptch1, Rara, Rdh10, Rfng, Rgl1, Ripk4, Rspo2, Sall1,
Sc5d, Scube3, Sfn, Sfrp2, Shh, Smoc1, Snx3, Sp6, Spry4, Tcf7, Tmem132a, Tyro3, Vcan, Wdr11, Wdr35, Wnt5a, Wnt7a, Zbtb16, Zc2hc1b, Zeb1, Zfp366
